SLC5A4
Homo sapiens, Harmonizome dataset Pathway Commons Protein-Protein Interactions

solute carrier family 5 (glucose activated ion channel), member 4.  (NCBI Entrez Gene Database, 6527)

Link: http://www.ncbi.nlm.nih.gov/gene/6527
Set type: interacting protein
Association: protein-protein associations from low-throughput or high-throughput protein-protein interaction data
Measurement: association by data aggregation

Genes (13):
CAMK2D, CAMK2G, ACTN2, GRIN2A, GRIN1, GRIN2B, NEFL, CAMK2A, CAMK2B, DLG4, GRIN2D, AKAP9, GRIN2C
